GO term: negative regulation of cardiac conduction
Species: Macaca mulatta
Database: Gene Ontology annotations
Description: Any process that stops, prevents or reduces the frequency, rate or extent of cardiac conduction.
Identifier: GO:1903780
Synonyms: down regulation of cardiac conduction; down-regulation of cardiac conduction; downregulation of cardiac conduction
Parent terms: is a negative regulation of biological process; is a regulation of cardiac conduction
Regulates: negatively regulates cardiac conduction
Aspect: biological process
Evidence codes: IEA electronic annotation

Genes annotated directly (1):
- GJD3 (gap junction protein delta 3): involved in, IEA
